Organism: Rattus norvegicus
Source: Gene Ontology annotations
Aspect: biological process
Evidence codes: IEA electronic annotation; ISO sequence orthology

Genes annotated directly (1):
- Naa10 (N(alpha)-acetyltransferase 10, NatA catalytic subunit): involved in, IEA; ISO

GO term: negative regulation of maintenance of mitotic sister chromatid cohesion, centromeric
Any process that stops, prevents or reduces the frequency, rate or extent of maintenance of mitotic sister chromatid cohesion in the centromeric region.
Identifier: GO:2000719
Synonyms: negative regulation of maintenance of centromeric mitotic sister chromatin cohesion; negative regulation of maintenance of mitotic sister chromatin cohesion at centromere; negative regulation of maintenance of sister chromatin cohesion at centromere at mitosis
Parent terms: is a negative regulation of maintenance of mitotic sister chromatid cohesion; is a regulation of maintenance of mitotic sister chromatid cohesion, centromeric
Regulates: negatively regulates maintenance of mitotic sister chromatid cohesion, centromeric
